Pathway: Regulation of Androgen receptor activity
Species: Mus musculus
Database: NCI-Nature Pathway Interaction Database, Enrichment Map gene sets
Note: members projected from human orthologs

Genes (49):
- Smarcc1 (SWI/SNF related BAF chromatin remodeling complex subunit C1)
- Rel (Rel proto-oncogene, NFKB subunit)
- Kat5 (K(lysine) acetyltransferase 5)
- Appbp2 (amyloid beta precursor protein binding protein 2)
- Sirt1 (sirtuin 1)
- Ep300 (E1A binding protein p300)
- Smarca2 (SWI/SNF related BAF chromatin remodeling complex subunit ATPase 2)
- Pou2f1 (POU domain, class 2, transcription factor 1)
- Ncoa1 (nuclear receptor coactivator 1)
- Pde9a (phosphodiesterase 9A)
- Kat2b (K(lysine) acetyltransferase 2B)
- Carm1 (coactivator-associated arginine methyltransferase 1)
- Rchy1 (ring finger and CHY zinc finger domain containing 1)
- Gata2 (GATA binding protein 2)
- Jun (Jun proto-oncogene, AP-1 transcription factor subunit)
- Map2k4 (mitogen-activated protein kinase kinase 4)
- Zmiz2 (zinc finger, MIZ-type containing 2)
- Smarce1 (SWI/SNF related BAF chromatin remodeling complex subunit E1)
- Hsp90aa1 (heat shock protein 90, alpha (cytosolic), class A member 1)
- Ar (androgen receptor)
- Nr0b1 (nuclear receptor subfamily 0, group B, member 1)
- Mapk8 (mitogen-activated protein kinase 8)
- Gsk3b (glycogen synthase kinase 3 beta)
- Crebbp (CREB binding protein)
- Hdac7 (histone deacetylase 7)
- Mapk14 (mitogen-activated protein kinase 14)
- Ehmt2 (euchromatic histone lysine N-methyltransferase 2)
- Mdm2 (MDM2 proto-oncogene)
- Dnaja1 (DnaJ heat shock protein family (Hsp40) member A1)
- Src (src proto-oncogene, non-receptor tyrosine kinase)
- Rxrg (retinoid X receptor gamma)
- Rxrb (retinoid X receptor beta)
- Nr2c1 (nuclear receptor subfamily 2, group C, member 1)
- Nr2c2 (nuclear receptor subfamily 2, group C, member 2)
- Tmprss2 (transmembrane protease, serine 2)
- Hdac1 (histone deacetylase 1)
- Senp1 (SUMO1/sentrin specific peptidase 1)
- Map2k6 (mitogen-activated protein kinase kinase 6)
- Rxra (retinoid X receptor alpha)
- Nr3c1 (nuclear receptor subfamily 3, group C, member 1)
- Foxo1 (forkhead box O1)
- Spdef (SAM pointed domain containing ets transcription factor)
- Ncoa2 (nuclear receptor coactivator 2)
- Rack1 (receptor for activated C kinase 1)
- Egr1 (early growth response 1)
- Pkn1 (protein kinase N1)
- Trim24 (tripartite motif-containing 24)
- Cebpa (CCAAT/enhancer binding protein alpha)
- Hoxb13 (homeobox B13)
